Vesicoureteral Reflux 5
Homo sapiens, Rat Genome Database disease ontology annotations

Identifier: DOID:9003855
Synonyms: VUR5
Parent terms: is a vesicoureteral reflux
Evidence codes: ISO sequence orthology

Genes annotated directly (1):
- RETREG1 (reticulophagy regulator 1): ISO from OMIA PMID:15971901
